# milker's nodule

Organism: Rattus norvegicus
Source: Rat Genome Database disease ontology annotations
Evidence codes: ISO sequence orthology

A viral infectious disease that results in infection of cattle and humans, located in skin, has material basis in Pseudocowpox virus (Parapoxvirus pseudocowpox), which is transmitted by contact with the infected cow teats, or transmitted by fomites. The infection results in formation of lesions on the fingers, hands, and forearms and has symptom fever, has symptom lymphangitis, and has symptom lymphadenopathy.

Genes annotated directly (2):
- Prf1 (perforin 1): ISO PMID:22396645
- Tlr3 (toll-like receptor 3): severity, ISO PMID:18097050

Further genes annotated to more specific terms (14):
- Mavs (mitochondrial antiviral signaling protein)
- Scn2a (sodium voltage-gated channel alpha subunit 2)
- Foxp3 (forkhead box P3)
- Mapk8 (mitogen-activated protein kinase 8)
- Tlr2 (toll-like receptor 2)
- Eif2ak2 (eukaryotic translation initiation factor 2-alpha kinase 2)
- Tnfrsf8 (TNF receptor superfamily member 8)
- Mthfr (methylenetetrahydrofolate reductase)
- Irf1 (interferon regulatory factor 1)
- Klrk1 (killer cell lectin like receptor K1)
- Rnasel (ribonuclease L)
- Ripk3 (receptor-interacting serine-threonine kinase 3)
- Tnfsf8 (TNF superfamily member 8)
- Was (WASP actin nucleation promoting factor)

Identifier: DOID:8729
Synonyms: Milker's Node; Milker's Nodes; Milker Nodes; milker nodule; milkers' node; Milkers Nodes
Parent terms: is a DNA Virus Infections
Child terms with annotated genes: vaccinia (6); smallpox (2); molluscum contagiosum (2); Infectious Ectromelia (4)
